Organism: Bos taurus
Source: Gene Ontology annotations
Aspect: molecular function
Evidence codes: IBA biological aspect of ancestor; IEA electronic annotation; ISS sequence or structural similarity

Genes annotated directly (1):
- GGH (gamma-glutamyl hydrolase): enables, IEA; ISS; IBA

GO term: gamma-glutamyl-peptidase activity
Catalysis of the cleavage of a gamma-linked glutamate bond.
Identifier: GO:0034722
Parent terms: is a cysteine-type peptidase activity; is a omega peptidase activity
